Organism: Mus musculus
Source: miEAA, GO Annotations indirect mature

microRNAs (9):
- mmu-miR-1192
- mmu-miR-125b-2-3p
- mmu-miR-146a-5p
- mmu-miR-183-5p
- mmu-miR-19a-3p
- mmu-miR-224-5p
- mmu-miR-26a-5p
- mmu-miR-30e-5p
- mmu-miR-495-3p

microRNA set: convergent extension (GO:0060026)
